# ATR

Organism: Homo sapiens
Source: Probes & Drugs

Targets (8):
- ADRA1A (adrenoceptor alpha 1A): biochemical pActivity 6.18
- ARRB1 (arrestin beta 1): biochemical pActivity 8.96
- CHRM1 (cholinergic receptor muscarinic 1): biochemical pActivity 9.29
- CHRM2 (cholinergic receptor muscarinic 2): biochemical pActivity 9.0
- CHRM3 (cholinergic receptor muscarinic 3): biochemical pActivity 9.3
- CHRM4 (cholinergic receptor muscarinic 4): biochemical pActivity 9.47
- CHRM5 (cholinergic receptor muscarinic 5): biochemical pActivity 9.3
- HRH1 (histamine receptor H1): biochemical pActivity 5.8
